Gene list: spindle pole
Species: Homo sapiens
Database: Harmonizome dataset GO Cellular Component Annotations 2015
Description: Either of the ends of a spindle, where spindle microtubules are organized; usually contains a microtubule organizing center and accessory molecules, spindle microtubules and astral microtubules. (Gene Ontology, GO_0000922)
Link: http://amigo.geneontology.org/amigo/term/GO:0000922
Set type: cellular component

Genes (99):
FBF1 CDC25B TTC28 FAM110A MAP10 RGS14 PPP2CA DYNC1LI1 CEP44 TUBGCP5 SPAG5 PLK1 LATS2 NEDD1 CEP19 PKP4 RAB11A PRC1 KATNA1 IRAG2 HAUS8 SPDL1 KIF2A TUBGCP2 SGO1
CENPF CTDP1 DNAAF1 DDX11 CDC20 NEDD9 UNC119 SBDS SMC3 RMDN2 BIRC6 NEK2 LATS1 CKAP5 CETN1 CKAP2L TUBGCP6 NUMA1 NUDCD2 CEP95 TNKS RANGAP1 TPX2 WDR62 PLEKHG6
RMDN3 EML1 NEK6 CCNB1 UMOD KNTC1 MAD2L1 AUNIP ASPM CEP128 VPS4A ALMS1 CEP85 TOPORS OR2A4 NUP62 POC1B RASSF1 TUBGCP4 NEK7 ODF2 CDC6 KIF11 FRY FAM110C
IKBKG RMDN1 KATNB1 DCTN1 RASSF10 CEP63 HAUS1 CSPP1 CDK5RAP2 SACK1D CKAP2 PPP2CB PSRC1 MAPK14 VPS4B CEP89 MTCL1 CTNNB1 DYNC1I1 POC1A NIN KNSTRN TOPBP1 ZW10
